Structure: synapse
Species: Drosophila melanogaster
Database: Alliance of Genome Resources curated wild-type expression
Description: The structural contact that is the site of transmission between neurons, identified by a presynaptic ribbon and synaptic vesicles as the input element and one or (usually) more postsynaptic elements with various specializations (membrane densities, cisternae, etc.).
Identifier: FBbt:00005114
Parent terms: is a cell component; part of neuron
Child terms with annotated genes: bouton (40)

Genes expressed here (12):
- GluRIIC (Glutamate receptor IIC): (third instar larval stage, immunohistochemistry) PMID:20005823
- caps (capricious): (first instar larval stage, immunohistochemistry) PMID:9641918
- mtSSB (mitochondrial single stranded DNA-binding protein): (larval stage, protein expression) PMID:1460464
- Frq1 (Frequenin 1): (adult stage, immunohistochemistry) PMID:8101711
- Pak (p21-activated kinase): (third instar larval stage, immunohistochemistry) PMID:20005823
- Liprin-alpha (Liprin-alpha): (larval stage, immunohistochemistry) PMID:11931739
- Rab3 (Rab3): (third instar larval stage, immunohistochemistry) PMID:20005823
- 14-3-3zeta (14-3-3zeta): (embryonic stage 17, immunohistochemistry) PMID:9292728; (larval stage, immunohistochemistry) PMID:9292728
- nSyb (neuronal Synaptobrevin): (larval stage, immunohistochemistry) PMID:7546745
- Syx1A (Syntaxin 1A): (larval stage, immunohistochemistry) PMID:7546745
- brp (bruchpilot): (third instar larval stage, immunohistochemistry) PMID:20005823
- Syt1 (Synaptotagmin 1): (prepupal stage P3, immunohistochemistry) PMID:8269841; (pupal stage P5(i), immunohistochemistry) PMID:8269841; 30 more

Further genes annotated to more specific terms (36):
Burs stau CadN cac spas sca Dap160 Cbp53E nwk WASp Synj gbb Ank2 Syx18 Hip14 par-1 fz2 Octbeta1R unc-13 dl Cadps Csp Fas2 baz Rop
Orc3 Tip60 cact wg par-6 aPKC Nlg2 Nrx-1 lap cora AP-2alpha
